Organism: Mus musculus
Source: miEAA, GO Annotations indirect mature

microRNAs (9):
mmu-miR-19b-3p, mmu-miR-340-5p, mmu-miR-1966-5p, mmu-miR-3063-3p, mmu-miR-1943-5p, mmu-miR-216b-5p, mmu-miR-669n, mmu-miR-19a-3p, mmu-miR-5098

microRNA set: medium-chain-acyl-CoA dehydrogenase activity (GO:0070991)
